Organism: Danio rerio
Source: FishEnrichr library Phenotype GeneRIF Predicted zscore
Set type: genes predicted for the term from their co-expression with genes already linked to it

Genes (52):
arl6, avpr1aa, avpr1ab, bmp10, camk2n1a, cdx1b, cmlc1, fgf1a, galr2b, gata5, gjd2b, gnb1a, gpib, hsp70.3, hsp90aa1.2, hspb11, hspb7, kcnh6a, kcnip3b, lef1, lrrc39, mespaa, msi2b, msrb3, mul2,
mustn1b, mylk3, myod1, nphs1, nppa, nppb, nr4a3, ntrk3a, olfm1b, opn4.1, opn4xb, popdc2, pth4, ptmaa, reep6, rhol, rnf207b, sim1a, smad7, smad9, sst1.1, stmn4, tbx20, tnnt2a, trim63a,
vamp2, zic3

Gene set: cardiac conduction system
